Organism: Candida albicans SC5314
Source: Gene Ontology annotations
Aspect: molecular function
Evidence codes: IDA direct assay

Genes annotated directly (1):
- EBP1 (Ebp1p): enables, IDA PMID:8302868

Further genes annotated to more specific terms (1):
CDR1

GO term: hormone binding
Binding to an hormone, a naturally occurring substance secreted by specialized cells that affect the metabolism or behavior of cells possessing functional receptors for the hormone. Hormones may be produced by the same, or different, cell as express the receptor.
Identifier: GO:0042562
Parent terms: is a binding
Child terms with annotated genes: steroid hormone binding (1)
